methyltransferase activity
Homo sapiens, Harmonizome dataset GO Molecular Function Annotations 2015

Catalysis of the transfer of a methyl group to an acceptor molecule. (Gene Ontology, GO_0008168)

Link: http://amigo.geneontology.org/amigo/term/GO:0008168
Set type: molecular function

Genes (196):
ALDH1L1, ALDH1L2, ALKBH8, AMT, AS3MT, ASH1L, ASH2L, ASMT, ASMTL, BCDIN3D, BHMT, BHMT2, BUD23, CAMKMT, CARM1, CMTR1, CMTR2, COMT, COMTD1, COQ3, COQ5, CSKMT, CXXC1, DIMT1, DNMT1,
DNMT3A, DNMT3B, DOT1L, DPH5, ECE2, EDF1, EED, EEF1AKMT1, EEF1AKMT2, EEF1AKMT3, EEF2KMT, EHMT1, EHMT2, EMG1, ETFBKMT, EZH1, EZH2, FAM86B1, FAM86B2, FAM86C1P, FBL, FBXO11, FTSJ1, FTSJ3, GAMT,
GART, GCSH, GNMT, HEMK1, HEMK2, HENMT1, HNMT, ICMT, INMT, IRF4, KMT2A, KMT2B, KMT2C, KMT2D, KMT2E, KMT5A, KMT5B, KMT5C, LCMT1, LCMT2, LRTOMT, MEN1, MEPCE, METTL1, METTL13,
METTL14, METTL15, METTL16, METTL17, METTL18, METTL21A, METTL21C, METTL22, METTL23, METTL24, METTL25, METTL25B, METTL2A, METTL2B, METTL3, METTL4, METTL5, METTL6, MGMT, MRM1, MRM2, MRM3, MTR, NDUFAF5, NDUFAF7,
NNMT, NOP2, NSD1, NSD2, NSD3, NSUN2, NSUN3, NSUN4, NSUN5, NSUN6, NTMT1, NTMT2, OCLN, PCMT1, PCMTD1, PCMTD2, PEMT, PNMT, PRDM1, PRDM10, PRDM11, PRDM12, PRDM13, PRDM14, PRDM15,
PRDM2, PRDM4, PRDM5, PRDM6, PRDM7, PRDM8, PRDM9, PRMT1, PRMT2, PRMT3, PRMT5, PRMT6, PRMT7, PRMT8, PRMT9, RBBP5, RNMT, RRP8, SAMTOR, SETD1A, SETD1B, SETD2, SETD3, SETD4, SETD6,
SETD7, SETD9, SETDB1, SETDB2, SETMAR, SMYD1, SMYD2, SMYD3, SMYD4, SMYD5, SPOUT1, SUV39H1, SUV39H2, SUZ12, TARBP1, TFB1M, TFB2M, TGS1, THUMPD2, THUMPD3, TMT1A, TMT1B, TPMT, TRDMT1, TRMT1,
TRMT10A, TRMT10B, TRMT10C, TRMT11, TRMT112, TRMT13, TRMT1L, TRMT2A, TRMT2B, TRMT44, TRMT5, TRMT61A, TRMT61B, TRMT9B, TYMS, TYW3, VCPKMT, WDR4, WDR5, WDR82, ZCCHC4
